Disease: Wieacker-Wolff syndrome
Species: Drosophila melanogaster
Database: Alliance of Genome Resources disease annotations
Description: A syndromic X-linked intellectual disability characterized by severe intellectual deficit, microcephaly, exotropia, distal muscle wasting and low digital arches that has material basis in variation in chromosomal region Xq13-q22.
Identifier: DOID:0060815
Synonyms: contractures of feet, muscle atrophy, and oculomotor apraxia; MCS; Miles-Carpenter syndrome; Miles-Carpenter X-linked mental retardation syndrome; MRXS4; oculomotor apraxia, with congenital contractures and muscle atrophy
Parent terms: is a apraxia; is a syndromic X-linked intellectual disability; is a X-linked recessive disease; is a syndrome; is a ophthalmoplegia; is a muscular atrophy; is a Contracture
Evidence codes: IEA electronic annotation

Associated genes (1):
- CG13001 (uncharacterized protein): implicated via orthology, IEA based on ZC4H2 (Hsa)
